Structure: P11/12R
Species: Caenorhabditis elegans
Database: WormBase anatomy annotations
Description: Postembryonic blast cells for ventral cord motorneurons, ventral hypodermis, vulva, male preanal ganglion; ventral hypodermis in L1.
Identifier: WBbt:0008607
Parent terms: is a ventral cord blast cell

Genes expressed here (1):
- egl-20 (Protein Wnt): WBPaper00055028
